# CREB3L4 (cAMP responsive element binding protein 3 like 4)

Organism: Homo sapiens
Source: ChEA3, Enrichr query co-occurrence library
Content: the 300 genes that most often appear with the factor in gene lists submitted for enrichment analysis

Co-occurring genes (299):
SPDEF, AURKB, HOOK2, LRIG1, BHLHE40, NCOA3, TXNIP, FOXA1, EGR1, CHEK2, FOS, GDF15, HOOK1, VSIG2, KRT18, DDIT4, PTP4A3, TRIB3, AGR2, FANCA, DDOST, CELSR1, MLPH, MUC1, NDRG1,
CXCL10, KRT8, H1-2, DDR2, SELENBP1, TM7SF2, RRM2, XBP1P1, CTDSP2, PKN1, FADS1, TMPRSS2, SMIM29, ELAPOR1, THBS1, ERBB3, PDCD4, ELF3, FMO4, ID1, UBE2T, SERPINB8, EFNA1, MLF2, PXDN,
CDKN3, TSC22D3, CDKN1A, CCNG2, SELENOP, ITM2C, BCAS1, SLC45A3, SORD, PCDHB16, PRR15L, NEURL1, GATA3, UBE2C, MTHFD2, SLC7A5, BIRC5, NUPR1, FZR1, TOB1, GADD45G, ATF3, SGK1, DHCR24, CDK1,
FN1, KRT19, PLPPR3, TTC39A, FZD9, SOAT2, CDCA7, FBP1, ECT2, ANXA9, GPR160, PRSS8, GATD3, PRNP, TCEA3, DPYSL2, GREB1, TSC22D1, CPA4, ID3, MYO5C, MYB, HID1, ATP1B1, DUSP6,
DLEC1, DEPTOR, NUF2, SGK3, CREB3L1, CORO2A, FAM174B, BCL6, CENPF, FXYD3, MYC, ALDH6A1, ASPM, CHD6, TINAGL1, ID2, SLC2A1, PRKCSH, TSPAN1, TOP2A, EPCAM, ADM, SOCS2, TK1, RAP1GAP,
MKI67, LAMC2, KLF4, E2F2, CXCR4, MRPS7, NDC80, SYTL2, MT2A, NQO1, CCNB1, ST6GAL1, DHRS3, ERBB2, SLC44A4, CENPA, HHAT, BMF, TM4SF1, ANXA3, CIRBP, PBX1, NUSAP1, AURKA, MELTF,
CDC20, IRS2, H2BC21, RMI2, GPRC5A, FLNB, SPINT1, MGST1, S100A11P1, ASNS, RGS2, HERPUD1, CCN2, HES6, POLR1G, PBK, UHRF1, KIF20A, CGN, SLC7A11, FKBP5, DUSP12, DTL, CLDN7, PHGDH,
PSRC1, EZH2, MCM7, LGALS12, CSTB, MAL2, EPRS1, HMGB2, SMIM14, GRB7, RAB26, STARD10, PRC1, IRF7, IER3, PDPK1, REXO2, CCND1, PMEPA1, BCL3, VIM, CCN1, STMN1, YPEL3, VEGFA,
LMNB1, CDCA5, JUNB, TMEM79, CLDN3, TSPAN13, BAMBI, RBM47, CDC6, CKS2, FEN1, ISG15, ASF1B, TMEM97, TFF3, CDT1, TPD52, CNTN1, TMC4, MBOAT2, IMPA2, IGFBP5, JUN, CADPS2, GPT2,
ATP2A3, SLC16A3, H1-0, CD55, MELK, ABAT, CYP1B1, PLK1, CDC45, ANGPTL4, MXI1, SLC2A10, CHEK1, KLHL24, FHL2, PIGU, CD9, SORL1, HMMR, PYCR1, FBXO32, GSN, INSIG1, MRPS12, BIK,
CEP55, S100A6, CRABP2, LRP8, NIBAN1, KIT, PIK3IP1, HPN, EPHX2, PDK4, CITED2, SACK1D, PPFIBP2, GC, CKB, ESR1, PSAT1, ICA1, POPDC1, TPD52L1, ALDOC, TP53INP1, RASEF, DUSP5, BTG2,
COQ8A, MDK, TENT5C, ESRP1, IGFBP2, SERPINE2, CCNA2, SYTL1, RHOU, APOD, S100A4, EPN3, CSRP1, TYMS, CCNB2, SOX4, SYBU, MYBL2, NR4A1, COLEC11, SLC1A5, ISG20, NCAPG, ZFP36
